Prostatic Intraepithelial Neoplasia
Homo sapiens, Comparative Toxicogenomics Database

Identifier: MESH:D019048

Marker or mechanism genes (11):
- AR (androgen receptor): PMID 20601956
- CDH1 (cadherin 1): PMID 22581815
- DNMT1 (DNA methyltransferase 1): PMID 22581815
- ESR1 (estrogen receptor 1): PMID 16220300
- ESR2 (estrogen receptor 2): PMID 16220300
- GSTP1 (glutathione S-transferase pi 1): PMID 22581815
- MT2A (metallothionein 2A): PMID 16574721
- PIM1 (Pim-1 proto-oncogene, serine/threonine kinase): PMID 23565217
- PTEN (phosphatase and tensin homolog): PMID 19081794, 22581815
- TOP2B (DNA topoisomerase II beta): PMID 20601956
- TRP63: PMID 22581815

Therapeutic target genes (1):
- CDKN1B (cyclin dependent kinase inhibitor 1B): PMID 20932324
